GO term: protein localization to spindle microtubule
Species: Mus musculus
Database: Gene Ontology annotations
Description: A process in which a protein is transported to, or maintained in, a location within a spindle microtubule.
Identifier: GO:1902889
Synonyms: protein localisation in spindle microtubule; protein localisation to spindle microtubule; protein localization in spindle microtubule
Parent terms: is a protein localization to microtubule
Child terms with annotated genes: protein localization to astral microtubule (1)
Aspect: biological process
Evidence codes: IEA electronic annotation; ISO sequence orthology; ISS sequence or structural similarity

Genes annotated directly (1):
- Hnrnpu (heterogeneous nuclear ribonucleoprotein U): involved in, ISS; IEA; ISO

Further genes annotated to more specific terms (1):
Mapre1
